regulation of cytosolic calcium ion concentration
Rattus norvegicus, Gene Ontology annotations

Any process involved in the maintenance of an internal steady state of calcium ions within the cytosol of a cell or between the cytosol and its surroundings.

Identifier: GO:0051480
Synonyms: calcium ion homeostasis in cytosol; cytosolic calcium ion concentration regulation; regulation of calcium ion concentration in cytosol
Parent terms: is a intracellular calcium ion homeostasis
Child terms with annotated genes: regulation of presynaptic cytosolic calcium ion concentration (29); regulation of postsynaptic cytosolic calcium ion concentration (11)
Aspect: biological process
Evidence codes: IBA biological aspect of ancestor; IDA direct assay; IEA electronic annotation; IMP mutant phenotype; ISO sequence orthology; ISS sequence or structural similarity

Genes annotated directly (28):
- Adcy8 (adenylate cyclase 8): involved in, ISS; ISO
- Asph (aspartate-beta-hydroxylase): involved in, IMP PMID:17150191
- Atp2b1 (ATPase plasma membrane Ca2+ transporting 1): involved in, ISS; IBA; ISO
- Bok (BCL2 family apoptosis regulator BOK): involved in, IEA; ISO
- Chga (chromogranin A): involved in, IDA PMID:22459152
- Cln3 (CLN3 lysosomal/endosomal transmembrane protein, battenin): acts upstream of or within, ISO
- Cnga1 (cyclic nucleotide gated channel subunit alpha 1): involved in, IDA PMID:21809342
- Cngb1 (cyclic nucleotide gated channel subunit beta 1): involved in, IDA PMID:21809342
- Cul5 (cullin 5): involved in, IMP PMID:11409851
- Fto (FTO, alpha-ketoglutarate dependent dioxygenase): involved in, IMP PMID:30835997
- Fxn (frataxin): involved in, IMP PMID:24242291
- Fxyd1 (FXYD domain-containing ion transport regulator 1): involved in, IMP PMID:14684371
- Gper1 (G protein-coupled estrogen receptor 1): involved in, ISS
- Gpr3 (G protein-coupled receptor 3): involved in, IDA PMID:12220620
- Hcrtr1 (hypocretin receptor 1): involved in, ISS; IEA; ISO
- Hcrtr2 (hypocretin receptor 2): involved in, ISS; IEA; ISO
- Itpr1 (inositol 1,4,5-trisphosphate receptor, type 1): involved in, ISS; ISO
- Myh7b (myosin heavy chain 7B): involved in, IMP PMID:32207065
- Ntrk2 (neurotrophic receptor tyrosine kinase 2): involved in, IDA PMID:31329835
- Pln (phospholamban): involved in, IEA; ISO
- Ryr1 (ryanodine receptor 1): involved in, IDA PMID:19116207; IEA
- Ryr2 (ryanodine receptor 2): involved in, IMP PMID:15870112; IEA
- Ryr3 (ryanodine receptor 3): involved in, IEA
- Slc8a2 (solute carrier family 8 member A2): acts upstream of or within, ISO
- Slc8b1 (solute carrier family 8 member B1): involved in, IEA; ISO; ISS PMID:20018762
- Tex101 (testis expressed 101): involved in, IDA PMID:11809740
- Tmem178a (transmembrane protein 178A): involved in, ISS; IBA; IEA; ISO
- Tmem64 (transmembrane protein 64): acts upstream of or within, ISO

Genes annotated directly: involved in, IBA (10):
Atp2b4 Calcb Cav2 Cav3 LOC120098270 Trpc2 Trpc3 Trpc4 Trpc7 Xndc1n

Genes annotated directly: involved in, ISO (5):
Cdh23 F2 Hrc Slc35g1 Ywhae

Genes annotated directly: involved in, IBA; ISO (5):
- Trpc1 (transient receptor potential cation channel, subfamily C, member 1)
- Cav1 (caveolin 1)
- Atp2b2 (ATPase plasma membrane Ca2+ transporting 2)
- Atp2b3 (ATPase plasma membrane Ca2+ transporting 3)
- Calca (calcitonin-related polypeptide alpha)

Shown not to apply (1):
- Wbp2nl (WBP2 N-terminal like): involved in, ISO

Further genes annotated to more specific terms (35):
Adora1, Cacna1a, Cacna1b, Cacna1d, Cacna1e, Cacnb2, Cacnb4, Calb1, Calb2, Cdk5, Cnr1, Erc1, Erc2, Fzd9, Grid2ip, Htr1b, Kcnh1, Marcksl1, Myo5a, Ncs1, Npy, Npy1r, Osbpl2, P2rx1, P2rx2,
P2ry1, P2ry2, P2ry4, Rimbp2, Slc8a1, Slc8a3, Sv2b, Synpo, Tspoap1, Wnt5a
